Organism: Homo sapiens
Source: Harmonizome dataset Klijn et al., Nat. Biotechnol., 2015 Cell Line Gene Expression Profiles
Set type: cell line
Association: gene-cell line associations by differential expression of gene across cell lines
Measurement: gene expression by RNA-seq

High expression (663):
COMT, MIR4761, KAT14, MOB3B, RGS20, MAPK1, YDJC, TMEM191A, PRKCE, MRPL52, RTL10, TIMCC, MYH15, ALOXE3, SDF2L1, SLC44A2, NID2, SLFNL1, HERC3, TWF2, TMOD3, PPIL2, RHOF, TMEM120B, PRMT5,
DGCR6L, TOP3B, RANBP1, LOC100286925, SLC27A4, PDLIM2, ZDHHC8, PRMT5-AS1, TXNRD2, ITPK1, CHRNB1, LRRC20, UBE2L3, C8orf58, AP4S1, MRPL46, CLIC4, USP43, RPS6KA4, TUBB4B, GNB1L, SNAP29, CRYBG2, WDR4, TRMT2A,
SIPA1L1, ITCH, MED15, ELOVL1, CTSC, HSPA12B, MROH6, DYSF, BMS1P20, SLC5A6, ARRDC1, STYK1, TP53I3, TGFA, CIMIP2A, ABHD4, KCNJ5-AS1, CCNYL1, PXN-AS1, PPM1F, DNASE1L1, PXN, STAP2, FAM241B, CCDC85C,
PLB1, PLGRKT, SLC8B1, LAMA3, CCDC62, LZTR1, ADAM8, GMPR2, CATSPERZ, PFN4, RGS10, TGM2, RTKN2, SSNA1, THAP7, ERCC6, SDC4, EXPH5, TRAF2, RNASEH1-DT, CRKL, MIR4775, ALOX12B, MGAT5B, SMOX,
ADK, SUMO3, ORAI1, S100A11, PLSCR3, DYNLT4, SERPINF2, GART, AIFM3, CGN, S100A3, SLFNL1-AS1, IKBKE, CLMB, DISP2, PI4KAP2, PTGES, SOX15, EIPR1, SORBS3, DSE, TMEM256-PLSCR3, SYTL4, C1QTNF6, DOCK5,
FLJ42351, ATP2C2, AVPI1, FERMT1, DUS2, SIRPB2, PSMB5, TMEM40, PTTG1IP, ANO6, FLNB, BCL9L, EMC9, BTBD7, B4GALT4, LRRC8A, TAF1B, MIS18A, ZNF185, PLEKHG3, KLC1, SH2D2A, DGCR8, TRMT61A, TUFT1,
AMOTL1, HIC2, ACTRT3, SYS1-DBNDD2, GRAMD1B, ZNF74, IFNAR1, LAMB3, CYP27B1, GTPBP8, TJP1, LPCAT2, SLC25A37, LOC100506499, RIPK4, WDR20, CORO6, SNX6, MRPL39, FLNB-AS1, FBXW5, LYPD3, MIR1306, RHOV, MYH16,
SH2D3A, C14orf119, GIPC1, PDCL3P4, KLHL22, DBNDD2, CLTB, TNFRSF10A, INF2, SLC39A8, PLEKHA8P1, CTPS1, TEX2, UPK2, SH2D4A, PPP1R21, ADAMTSL4, LOC100128908, MARVELD3, VSIG10, LRATD2, PI4KA, TNIP1, AIFM2, MAOA,
SMIM5, ESRP2, THAP7-AS1, NUDT15, RWDD2B, NUP37, PHLDB3, DNAH3, NSFL1C, MRPL15, PKD1L2, MRPS24, TSPAN18, FAM131A, ARHGEF18, NIBAN2, JCAD, LOC100132240, RAB43, RAP2B, WWC1, URGCP-MRPS24, ACP7, IKBKE-AS1, CLN5,
LIMA1, ZNF114, F2RL1, AFG2B, PARD6B, TUBA1C, LAMC2, SLC7A2, ATP11A, ANXA7, PI4KAP1, FURIN, TMCO4, ANXA2P2, COQ6, MTMR1, FLII, PSMB6, SGMS1, ALS2CL, CDYL, MYOF, TRAPPC10, NIP7, DIP2B,
ITGA2, COXFA4L3, PRICKLE4, LIPA, LMTK3, HSF2BP, KIFBP, SCD5, RIMKLB, FHOD1, SRXN1, FLVCR2, MFAP3L, GNA15, LRRC57, TTC27, S100A10, MICALL1, NELFB, MST1R, WNT9A, TANGO2, TM9SF1, PGBD3, NOP9,
SLX9, HEATR3, PRSS36, SLC20A2, CMTR2, CCDC9B, TTC7A, RNF26, KRT18, ABCC2, CDK17, EMC4, GSR, TMEM187, HELLS, PSMC6, LETM2, SLC38A9, TRAF3, CDV3, ATP2C1, ACOT1, CFAP418, PIGV, UNC13D,
ABCG2, LCTL, CTNNBIP1, ZNF827, NAGS, AMOTL2, MIR4707, PROSER2, MLKL, LOC100506014, MNMIP1, ATG14, NAPRT, GPAT3, IRAK2, PRSS27, HTATSF1P2, TMEM14B, C3, POLE4, NFS1, MYO1E, PARP2, SRGAP2B, ANPEP,
TRIP13, NOCT, METTL21A, RACGAP1, OSCAR, METTL3, DUSP14, OGFRP1, INO80, LATS2, EGLN1, NFU1, ANO1, WDR70, CDK5RAP1, MRPS16, EIF2S1, ACOT2, JMJD7, EIF5, IGDCC4, PPP3CA-DT, CLIP4, H1-0, CALM2,
PRNP, SRSF9, S100A16, C12orf43, HAUS2, IRAG1, DLG1-AS1, CWF19L1, PWP2, MTHFD1, ACSS2, RRP1, RNF24, DGKA, ALKBH1, ISCA2, PTPRF, DPH7, ADI1, GEMIN2, TTYH1, TEP1, JDP2, PPCDC, DONSON,
MINDY2, ZNF341, CDK2, HMOX2, DENR, STRN3, VTI1B, SNX18, PDLIM1, TLR6, TXNRD1, TPD52L2, C8G, TOGARAM2, CGRRF1, NEDD8, TRIM16, ETHE1, NEDD8-MDP1, MKRN2OS, ROPN1L, PWP1, TARBP2, REXO2, ANAPC2,
MOB3C, TARS1, CPNE5, GRHL3, MIR3936HG, DMAC2L, MGME1, NAA20, SLC35F6, TINCR, NDC80, MMP14, SNX5, CINP, TICAM1, SYTL3, CHCHD1, ACTN1, IVD, LYPLA1, LOC100129781, ZDHHC12, YTHDF1, TGM1, TRIP4,
ITPRIPL2, PTER, RPS7, CIB2, NFATC2, L2HGDH, PAPPA, NOP10, PITPNM2, RPRD1B, LOC100506860, VEZT, CD274, KATNBL1, BIK, PAQR7, MIR4687, ITPA, WDR18, H2BC12, ELMO3, PROSER2-AS1, HIP1R, RHOBTB2, MRPL42P5,
FGD6, SFN, ATPSCKMT, LCMT1, NSUN2, MTHFS, TRUB2, KPNA4, IFT46, AREL1, RAMAC, SAV1, SOCS6, SNX30, BOK, PRORP, EIF2AK4, GLT8D2, LRP10, RPS29, ZBTB38, ADCK1, TNS4, SPOUT1, GRIN1,
AP5S1, SLC12A5, LOC100130746, SIVA1, YPEL1, POFUT3, PSMD9, MED6, FXYD5, SGPP1, MRPS11, SRPRB, HSD17B8, SMIM11, PET117, PACSIN3, SLC44A1, MAL2, PMEL, CCDC17, NAA30, CAMK2G, USP6NL, SOX7, GATA3,
SNORD43, MEAK7, DAG1, SLC22A4, PPP2R3A, PODXL, HECTD1, CCNQ, RAB35, ARK2N, KCTD9, KRT8, PLEKHG5, LY6E, CDH4, ANXA2, ERLIN1, MRPS22, SLIRP, OXA1L, SPAG1, ENTR1, PHLDB2, C6orf132, CCNY,
LOC100268168, MIR1292, DNMBP-AS1, RDH11, TAB3, RNASEH1, SMG9, LOC728613, YY1, ST20-MTHFS, PRR5-ARHGAP8, HAUS4, ARHGEF4, CXCR5, ZNF319, CEP170B, OGDH, NT5C2, CENPA, PSMF1, PHACTR2, GINS1, MPZL3, TOP6BL, TIAM1,
PTK6, UCHL3, TOR4A, LSS, DGCR11, IL20RB, CRYZL1, TMX1, ITPRID2, DLST, CDCA2, PLK3, PSMB7, VAPB, NXT1, MRPL19, ITPKC, MARVELD1, TRIO, TOX4, UACA, JPH3, NDFIP2, XKR8, PSMD2,
BTD, IL27RA, FAM167A, CPSF2, RABL6, LY6G5C, SOWAHC, NIPAL1, MCM3AP, PIP4P1, RAB11FIP1, EPN3, AP1M2, TP53TG5, UBXN8, LOC100506411, MYD88, SLC19A1, ANKEF1, DMKN, PLAU, CENATAC, PLAAT3, C10orf55, IL4R,
ARAP1-AS2, ST3GAL1, GDPD3, DNAJC17, TAS1R3, PKP3, ARHGAP27, TNFAIP1, GTPBP4, AHCY, CDC42BPG, LINC01588, PPP2R2A, NEDD4L, RILP, GALR2, TMEM203, FAM222B, DLGAP1-AS2, MYBL2, MTMR7, IRAK1, EXTL3, KLF6, SGPL1,
CTSV, PORCN, CDC42EP2, PEX26, PTPN21, LPCAT4, DAAM1, H2AX, PSMC1, ERG28, TMEM223, C1orf53, TRAPPC5, TSPAN14, URB1-DT, CEACAM1, KCNN4, HERC6, TIPIN, PFKP, SLC17A5, PLEKHN1, CDCA4, FASTKD3, MYO19,
AGAP11, TGFBR3L, HHAT, UBL3, RCOR1, ARID3B, RTN4R, FSCN1, CCND3, LRR1, PNP, ENDOG, UBL4A

Low expression (695):
DUS3L, PRR22, CFAP44, TST, MPST, ATP6AP1L, MIEN1, LINC01140, KEAP1, PAK1, OXCT1, PPFIA4, KMT2E, PABIR2, DISP1, KCNN3, AGPAT1, MACIR, GRSF1, H4C5, GNAZ, PDK3, KLF9, TRANK1, SLC26A5,
FBXO38, ZBTB20, ZCCHC7, ARL8A, RASGRF2, FKBP7, EBP, DBIL5P, RNMT, STK39, TMEM65, VWCE, SMAD9, KCNIP4, DGLUCY, ZNF519, THOC2, PRR34-AS1, STIM2, NLRC3, LOC441242, RNF40, ARRDC3, COPS7B, AP4M1,
PRR34, LOC100506124, TTN, SESTD1, ARHGAP24, DOCK11, PABIR3, FRMD3, SF3B1, MIR630, ING4, LRRC27, SMC3, CEP112, STK11, DUSP2, SSBP3, TSHZ1, CLGN, TSPYL2, NFYA, CCDC148, RBPJ, GCAT, PDCD4,
NREP, EFNA5, TCEANC, DMTF1, PRORSD1P, ENTPD3, SSBP2, CHMP1B, CFAP210, SMC1B, PIM2, H3C4, DHX15, EIF4E3, GRIK1, TMEM232, ANO10, THAP5, INKA2, IFT81, CD320, TTN-AS1, RBBP4, SLC25A27, CD302,
TBC1D1, BLVRA, CISH, BCOR, MIR106B, ZNF292, MAN1A1, MMP11, KLHL3, PPP2R5D, ANAPC4, PCOTH, ACSL1, UFL1, SMARCC2, SYNC, TOMM20, COPA, GTF2A2, HNRNPA3, HS6ST1, SRPK2, RGS5, PAM, ZNF764,
LOC338667, PHIP, NNT-AS1, AK9, SEPSECS, TFDP2, MIR4639, ID2-AS1, SOX4, RFX7, MT-TA, FOXN3, DEPTOR, PJVK, CLIC2, THBS4, CEP192, CNOT6, ZNF3, ANKHD1-EIF4EBP3, MIA3, APC, SMIM20, FOXRED2, ZNF189,
ZMYND8, PRSS12, SPATA17, TTC39B, DYNC2I1, RGS16, C1QTNF9B, RNF41, ORMDL1, LOC100506674, CSKMT, ABCB6, ACVR2A, ANKHD1, GALNT1, MAGI3, CLTRN, SLC18A2, CIRSR, LOC643387, RBFOX3, IFT54, CXXC5, MKLN1, NNT,
ARB2A, GCNA, CSTPP1, SLC30A5, GRB10, CAMK1D, LOC202181, PGK1, IMPDH1, DOT1L, LIPE, PNRC1, NIBAN1, SNAI3-AS1, LRRC41, RABL2A, MIR4680, DCAF7, ARID4B, EYS, MEGF9, CAMK1, PXYLP1, PHF8, PCDHB13,
LOC653739, IRF2BP1, RBMXL1, MYLIP, NFIB, COL4A4, SEL1L3, SYNRG, ENO2, MXI1, GPR62, RUNDC3B, SLC3A1, PYCR2, NUCB2, CERT1, CDK19, RIBC1, MAGED2, TRPS1, CREBRF, GPC2, AXIN2, SMAD5, DIXDC1,
CKAP4, LINC01134, RGS12, TMEM161B-DT, TMEM8B, ZBTB33, AKAP9, GK, CCDC149, MARCHF3, NRGN, SYBU, MEF2A, TBC1D19, ST6GAL1, POLK, ZNF300, LOC284600, LY75-CD302, OSBPL1A, ADGRV1, TBC1D32, BAZ1B, CASC2, ETFDH,
WBP2, NRP2, PRICKLE2, MINDY4, DECR2, INMT-MINDY4, VAMP4, GUCA1B, RESF1, PRAF2, ENPP1, ATP1A1, H2AC13, SIMC1, SPATA13, KIAA0825, SEC24B-AS1, ATP8B5P, GRINA, GORAB, ZNF658, ATP1A1-AS1, SLC10A5, KDM3A, WDR19,
MPPE1, SLU7, GSTA4, GARRE1, GALNT18, RASL11B, SYCP2, IFT57, CEP41, TMEM248, PARD3B, RASSF4, MTMR4, FAM184A, MT-TN, ZRANB2, PFKFB3, RERE, UBAP2L, PDK1, R3HDM2, FAM47E, SCMH1, SCN1B, AFG3L2,
OSCP1, ZNF275, CEP85L, IRX5, FYN, PLEKHO1, SHC4, MIMS1, LRIG3, IFT70A, SEH1L, KANK1, SNORD59B, MXD4, ELOVL6, HMGN3, CANX, PAQR8, HEY1, TECTA, STON1-GTF2A1L, PFKM, RSBN1L, KMT2C, PDZD8,
PARD6G-AS1, CYP3A5, ATAT1, RAB26, PTOV1-AS1, CCDC40, TMEM64, CMYA5, AGPAT4, TRIQK, LOC100287497, ARL5A, MBD5, PHF3, MIR210HG, PYGO2, MIRLET7BHG, PPIG, GPD1L, TTLL3, ADAMTS4, ABI2, MIR641, RPS6KA2, FRY,
FBXO15, CLASP1, SETD2, ACBD3, CAMTA1, CCDC12, PRRC1, PNPLA8, CNST, EIF2AK3, DHX40, YPEL3, MIR573, CSTF3, H2AC7, IFT38, LMO4, MTURN, LPGAT1, ID2, SEC31A, PLAGL1, RASGRP3, IFT172, SHOC2,
RAB41, ZMYM6, MMUT, HSF2, ALDH8A1, PRKRA, DDIT3, ARL17A, CNOT8, WIPF1, CHN1, ETV2, RPS6KB1, TMEM81, CSF1, CCNG1, PRKCA, PHKA2-AS1, HSDL1, ZNF654, PI4K2B, SMARCD3, GATAD2B, PHKA2, PSIP1,
PRCP, ORAI2, TSPYL4, BBIP1, DNAJB9, FLJ37035, CRACD, GRAMD1A, RGS14, NARF, LOC100129550, TRIM2, SLC25A14, DEPP1, TULP3, CCDC162P, VWA5A, CD99L2, DCAKD, USP33, NENF, RNF8, FBXO11, PRXL2B, TMEM200B,
GEMIN8, SRSF11, TMEFF1, PLXNC1, SNTB1, SLC23A1, NEK10, DCHS1, NOMO3, SEPTIN4, ZKSCAN5, UBXN4, SEC24A, ZNF181, SWT1, UBE2Q1, ZC3H7A, ELAPOR2, MIB1, NOL4L, SMAD6, NONO, DPY19L3, COG7, EIF4EBP3,
DPY19L2P2, PCMTD1, KIFAP3, CYP2U1, SCAMP1, PUM1, LOC100294341, ZNF490, PMS2P5, LOC100130691, SAMTOR, MMEL1, LSM8, WASH2P, CACNA1C, KIF21B, FCGBP, UBN2, COQ8A, KDM7A, PKIB, CPQ, ZBED8L, VLDLR, KANSL1L,
ZNF184, INAFM1, BPGM, PREPL, TBCA, COLQ, SAMD9L, DNAJC12, NRIP1, TBC1D16, ATP8A1, LOC729737, TSNARE1, DPY19L1P1, IRF7, MVB12B, ITPR1, SHISA4, FAM53C, RASA4B, GNPAT, ZNF93, MKRN1, ATF7IP, VASH2,
MBNL3, TAF6, CNKSR3, SNN, MT-ATP6, ZAN, ZC3H12B, SATL1, PPP1R11, PBXIP1, MBD6, LOC100288162, MDH1B, WDTC1, RAB40B, PAQR3, RBM41, LINC00997, RBMX2, C2orf69, ZRSR2, ZNF627, SH3BP2, MCM3, OSGEPL1,
ATF2, DIAPH2, SNORA75, LINC00115, PSRC1, POLR1E, VMP1, HDAC4, CBX2, LOC100506606, RNF144A, GLB1L2, CA9, HS2ST1, FARP2, NAPEPLD, CCDC74A, MEX3B, PARP10, UBQLN1, TFAP2E, ZNF124, CCDC191, PNISR, C2,
C5, LOC100506870, SAP30, KLC4, GOLGB1, LARS1, ZNF862, ZBTB9, MT-ATP8, GNB4, CDKL3, TAMALIN, MTF2, GCC2, PDE6G, CNOT4, APOOL, NUB1, COX5B, REV1, UST, PRPF40A, ZNF354A, ZNF396, PRH1,
ALMS1, ACSS1, MT-TL1, JMJD6, DCP1B, PDE3B, PROSER3, SIRT2, WASF1, PEX19, SLF1, C11orf58, BCKDHA, PHLPP1, TBC1D31, SND1, KLHL13, RBM33, LOC100506538, SLC1A1, CADPS2, FNBP4, PPME1, TSC22D3, MED14,
SKP1, TREX1, MEX3A, ZXDB, MT-TS1, ODAD4, DNAAF8, RAB36, KDM5B, PGAP1, FOXP1, IQUB, TTC28, SREK1, EGF, ETV1, TBL2, VEGFA, PKP4, PAG1, RRAGD, PEX5, C1orf162, ZNF329, SCML1,
HELZ, ALMS1P1, FABP3, ZKSCAN1, SPOP, MT-ND6, TENT5C, MARK4, KIRREL1, RGL1, EMILIN2, NSRP1, TRIM38, ATRX, GNAI2, SLC2A13, THRA, PAOX, RCOR2, MACO1, KDM3B, YY2, SH2B1, MAML1, FIG4,
LOC401320, HSD17B6, DISC1, EBLN3P, TNFRSF19, PMS2P2, CDKL5, UBE2I, TRRAP, TIA1, MT-ND4L, ERVK13-1, BCAS3, SLC43A1, ADCY9, CNTLN, RAPGEF5, KATNAL2, ZBED8, CBLL1, CD81, KANSL1, PTPN2, UBA7, ZNF22-AS1,
RNF146, MOSPD3, TMOD1, RFX3, TCP11L2, EIF1B-AS1, KYAT3, RARB, HCG11, PIANP, N4BP2L1, RAPGEF6, PEX1, MARF1, ZNF37A, FAM234A, APBA1, TRAF5, KHDC4, NRBP2

Gene set: CAL-12T
